Organism: Macaca mulatta
Source: Gene Ontology annotations
Aspect: molecular function
Evidence codes: IBA biological aspect of ancestor; IEA electronic annotation; ISS sequence or structural similarity

Genes annotated directly (2):
- APOA2 (apolipoprotein A2): enables, IEA; ISS
- DDIT3 (DNA damage inducible transcript 3): enables, IEA; IBA

Genes annotated directly: enables, IEA (249):
A0A1D5RDF2 A0A5F7ZRK6 A0A5F8AM90 ABCG1 ABCG4 ABCG5 ABCG8 ABTB2 ABTB3 ADD2 ADRA1A ADRA1B ADRA2C ADRB1 AGTR1 AHR AK6 ARNT ARNT2 ATF2 ATF3 ATF4 ATF6 AURKA BARD1
BCL2 BDKRB2 BHLHE41 BMP6 BUD23 CAV2 CENPA CENPS CENPT CENPW CFHR5 CHRAC1 CHUK CREB3L3 CYBA CYBB DBP DGKD DR1 DRAP1 DUOX1 EPAS1 ERBB2 ERBB3 EXT1
EXT2 F6PS34 F7B436 F7C6W4 F7HPQ7 F7HPQ9 FBXO7 FMR1 FNBP1L FXR1 FXR2 FZD4 FZD9 GABBR2 GADD45A GCA GPHA2 GPHB5 GTF2A1 GTF2A2 H2AB3 H2AC1 H2AC12 H2AC13 H2AC14
H2AC16 H2AC20 H2AC21 H2AC25 H2AC6 H2AC7 H2AC8 H2AJ H2AX H2AZ1 H2AZ2 H2BC1 H2BC10 H2BC11 H2BC12 H2BC14 H2BC15 H2BC17 H2BC18 H2BC26 H2BC5 H2BC9 H2BK1 H2BW1 H2BW1C
H3-3B H3-4 H3Y1 HEXA HIF1A HIP1 HIP1R HIST2H3A HLF HSF1 IKBKB IKBKG IKZF3 IL12A IL12B IL17A IL17F IRAK1 IRAK2 IRAK3 ITGA3 ITGB1 JAM3 KATNA1 KATNB1
KCNK1 KCNK12 KCNK13 KCNK16 KCNK17 KCNK3 KCNK5 KCNK9 KRT1 KRT10 KRT25 LOC115945174 LOC115945175 LOC115945177 LOC693887 LOC693939 LOC701962 LOC708398 LOC710748 LOC714001 LSM5 LSM6 MACROH2A1 MACROH2A2 MAPK4
MAPK6 MCL1 MEF2A MEF2C METTL3 MICU1 MICU2 MICU3 MIGA2 MLX MLXIPL MTTP NAE1 NEUROD1 NEUROD2 NFYB NFYC NOLC1 NPAS1 NPAS4 NR4A2 P4HB PDGFA PDGFB PGLYRP3
PGLYRP4 PHB1 PHB2 PIK3R1 PIK3R2 POLE3 POLE4 PPP2R1A PRMT5 PSMF1 QTRT2 RALGAPB RCC1 ROPN1B RRAGA RRAGC RRAGD SAE1 SDCBP SDCBP2 SIM2 SLC3A1 SLC3A2 SLC51A SLC51B
SLC7A8 SLC7A9 SMC1A SMC3 SNX1 SNX2 SOS1 SOS2 SRI SUPT3H SUPT4H1 SUPT5H SUPT7L SYT5 TAF1 TAF11 TAF12 TAF13 TAF3 TAF4 TAF4B TAF6 TAF6L TAF7 TAF8
TAF9 TAF9B TCF3 TCF4 TCOF1 TFAP2B TFEB TLR4 TLR6 TOP2A TP53 TRMT112 TUBA4A TUBB2B UBA2 UBA3 USF1 VAPA XBP1 YWHAE ZBTB1 ZHX1 ZHX2 ZHX3

GO term: protein heterodimerization activity
Binding to a nonidentical protein to form a heterodimer.
Identifier: GO:0046982
Parent terms: is a protein dimerization activity
